# Hereditary inclusion body myopathy-joint contractures-ophthalmoplegia syndrome

Organism: Homo sapiens
Source: Orphanet rare diseases and associated genes

A rare genetic neuromuscular disease characterized by early onset of proximal or generalized muscle weakness, external ophthalmoplegia with or without ptosis, and joint contractures. Hypotonia, neonatal respiratory distress necessitating ventilation, and severe dysphagia have also been reported. The disease is of variable severity and non- or slowly progressive. Patients typically remain ambulatory. Muscle biopsy may show predominance of type 1 fibers, marked variability in fiber size, increased internal nuclei, and proliferation of perimysial and endomysial connective tissue.

Associated genes (1):
- MYH2 (myosin heavy chain 2): disease-causing germline mutation(s), PMID:11114175

Identifier: ORPHA:79091
Parent terms: is a Inclusion myopathy
